GO term: phosphomannomutase activity
Species: Danio rerio
Database: Gene Ontology annotations
Description: Catalysis of the reaction: alpha-D-mannose 1-phosphate = D-mannose 6-phosphate.
Identifier: GO:0004615
Parent terms: is a intramolecular phosphotransferase activity
Aspect: molecular function
Evidence codes: IBA biological aspect of ancestor; IEA electronic annotation

Genes annotated directly (1):
- pmm1 (phosphomannomutase 1): enables, IEA; IBA
